# abolished protein localization to nucleus during cellular response to salt stress

Organism: Schizosaccharomyces pombe
Source: PomBase single-locus phenotype annotations

A cell phenotype observed in the vegetative growth phase of the life cycle in which the localization of a protein to the nucleus is abolished during a cellular response to salt stress.

Genes whose perturbation gives this phenotype (4):
- sty1 (mitogen-activated protein kinase Sty1): spc1-AY (amino_acid_mutation, Not assayed or wild type, microscopy) PMID:9585506; sty1delta (deletion, microscopy) PMID:12080074; sty1-Y173F (amino_acid_mutation, Not assayed or wild type, microscopy) PMID:9585506; 1 more
- pim1 (RCC1 family Ran GEF): pim1-d1 (unknown, Not assayed or wild type, microscopy) PMID:10233152
- wis1 (mitogen-activated protein kinase kinase Wis1): wis1-DD (amino_acid_mutation, Not assayed or wild type, microscopy) PMID:12080074; wis1delta (deletion, microscopy) PMID:9585506
- atf1 (Atf-CREB family transcription factor Atf1): atf1delta (deletion, microscopy) PMID:9585506

Identifier: FYPO:0004054
Synonyms: abolished protein localisation to nucleus during cellular response to salt stress; abolished protein localization to nucleus during cellular response to salt stress during vegetative growth; abolished protein localization to nucleus during salt stress; protein localization to nucleus abolished during cellular response to salt stress
Parent terms: is a abolished protein localization to nucleus during vegetative growth
